# ribonuclease P activity

Organism: Candida albicans SC5314
Source: Gene Ontology annotations
Aspect: molecular function
Evidence codes: IBA biological aspect of ancestor; ISS sequence or structural similarity

Catalysis of the endonucleolytic cleavage of RNA, removing 5' extra nucleotides from tRNA precursor.

Genes annotated directly (4):
- CAALFM_C400740WA (ribonuclease P/MRP protein subunit): contributes to, IBA
- POP3 (Pop3p): contributes to, IBA
- CAALFM_C112480WA (uncharacterized protein): contributes to, IBA
- RPR1 (ncRNA): enables, ISS PMID:16600899

Identifier: GO:0004526
Synonyms: RNase P; tRNA 5' leader endonuclease activity
Parent terms: is a tRNA-specific ribonuclease activity; is a RNA endonuclease activity producing 5'-phosphomonoesters, hydrolytic mechanism
